# mitochondrial DNA depletion syndrome 4B

Organism: Xenopus tropicalis
Source: Alliance of Genome Resources disease annotations
Evidence codes: IEA electronic annotation

A mitochondrial DNA depletion syndrome that is characterized by chronic gastrointestinal dysmotility and pseudoobstruction, cachexia, progressive external ophthalmoplegia, axonal sensory ataxic neuropathy, and muscle weakness, and has material basis in autosomal recessive inheritance of compound heterozygous mutation in the mitochondrial DNA polymerase gamma gene (POLG) on chromosome 15q26.

Associated genes (1):
- polg (polymerase (DNA) gamma, catalytic subunit): implicated via orthology, IEA based on POLG (Hsa)

Identifier: DOID:0080123
Synonyms: mitochondrial DNA depletion syndrome 4B (MNGIE type); mitochondrial neurogastrointestinal encephalopathy syndrome, POLG-related; MNGIE, POLG-related; MTDPS4B
Parent terms: is a autosomal recessive disease; is a Mitochondrial DNA Depletion Syndrome, MNGIE Type
